Organism: Caenorhabditis elegans
Source: WormBase phenotype annotations

Genes whose perturbation gives this phenotype (4):
- daf-19 (RFX-like transcription factor daf-19): (allele) WBPaper00003977; (allele) WBPaper00035071
- hyls-1 (Centriolar and ciliogenesis-associated protein hyls-1;Hydrolethalus syndrome protein 1 homolog): (allele) WBPaper00035062
- osm-5 (Intraflagellar transport protein 88 homolog): (allele) WBPaper00035062
- osm-6 (Intraflagellar transport protein 52 C-terminal domain-containing protein): (allele) WBPaper00035062

Phenotype: cilia absent
Neurons lack the finger-like dendritic projections, which are observed extending from similar cells in control animals.
Identifier: WBPhenotype:0000310
Parent terms: is a cilia morphology variant
